natural killer cell degranulation
Mus musculus, Gene Ontology annotations

The regulated exocytosis of secretory granules containing preformed mediators such as perforin and granzymes by a natural killer cell.

Identifier: GO:0043320
Synonyms: natural killer cell granule exocytosis; NK cell degranulation; NK cell granule exocytosis
Parent terms: is a leukocyte degranulation; part of natural killer cell activation involved in immune response; part of natural killer cell mediated cytotoxicity
Aspect: biological process
Evidence codes: IEA electronic annotation; IMP mutant phenotype; ISO sequence orthology; ISS sequence or structural similarity

Genes annotated directly (8):
- Kctd9 (potassium channel tetramerisation domain containing 9): acts upstream of or within, IMP PMID:31024568
- Fcgr4 (Fc receptor, IgG, low affinity IV): involved in, ISS
- Vamp7 (vesicle-associated membrane protein 7): involved in, ISO
- Coro1a (coronin, actin binding protein 1A): involved in, IEA; ISO
- Stx11 (syntaxin 11): acts upstream of or within, IMP (occurs in natural killer cell) PMID:23042080; IMP (occurs in natural killer cell) PMID:23190531
- Nkg7 (natural killer cell group 7 sequence): involved in, IMP PMID:32839608; IMP PMID:33911019
- Rab27a (RAB27A, member RAS oncogene family): acts upstream of or within, IMP PMID:11266473
- Unc13d (unc-13 homolog D): acts upstream of or within, IMP PMID:17420270
